# ZNF132 (zinc finger protein 132)

Organism: Homo sapiens
Source: ChEA3 tissue library, other lower GI
Content: genes co-expressed with the factor in samples of this tissue

Co-expressed genes (300):
RAD51B RGR ZNF782 ZNF81 HACE1 ZNF480 WDR41 TTC34 POTEC CPLANE1 RP11-536C10.3 TET2 PRDM5 DYNC2H1 ZNF638 ZNF717 FER ZNF678 ZNF484 ZNF280D RIF1 PPIP5K2 ZNF644 ZNF45 ZC3HAV1L
PIAS2 AL023806.1 HECTD1 DIS3 ZDHHC15 PCM1 TAS2R64P RPS4XP5 DZIP3 ATAD2B ZNF670-ZNF695 CAPS2 LRP6 SKIC3 SPATA6 BRWD1 MATR3 ERCC6L2 ZBTB37 RP11-749H20.3 TEX35 TCF12 ZSCAN30 ZMYM2 ZNF627
TAS2R15P RSPRY1 MON2 CLOCK ZYG11B TECRL PCNX4 TRAPPC3L PGBD2 RP11-453N18.1 ZNF594 AQR LECT2 NCBP1 ZNF519 ANGEL2 FBXL4 CPN2 PIK3C3 GGNBP1 MIB1 KANSL1L MPHOSPH9 ZPBP2 ZNF17
DYNAP DELEC1 SNX13 PPM1D USP37 NPAT ATM ZNF148 CFL1P1 ZNF441 TAS2R30 TPR ZNF736 APLF CHD1 FLRT2 TRIM4 TOGARAM1 XPO4 NEU3 AC000367.1 TEX10 ZNF37A KIAA0825 DDHD1
ZNF254 CDH12P2 PUS7L KLF12 N4BP2L2 ZNF451 ZC3H11D RANBP2 DCP2 TPRXL ARID2 CH17-64J14.4 OR11A1 COG5 UNC80 MRPS30 SRD5A1 CLASP2 HNRNPLL RTTN AC008072.1 AP002962.1 MYO9A GCFC2 RO60
TPH2 MED13 ZNF180 LATS1 CHML STAG1 CCDC169 SHPRH ZNF559 ZNF252P ZFYVE16 IGFL4 PYGO1 RP11-797J4.1 NAA35 TAS2R31 G2E3 ZNF649 RBM12 NLGN1 CTD-2554C21.2 ZMYM4 KCNV1 AC073052.1 WDR19
ASB4 PDS5A NHLRC2 UBE3A PWWP2A MLH3 INTU ZNF780A TRIP11 SMAD5 ZNF207 CLN5 RALGAPA1 EPHA6 FNTA ATF2 PTBP2 EMSY HTRA4 UBR1 MGA ICE2 MTAP MCM9 AKR1B15
ZBED6 DICER1 WFDC11 PHF20L1 CEP43 RP11-631M21.7 B4GALNT2 ZNF84 CFAP69 RLF PDS5B ZBTB44 MINDY3 FASTKD2 USP34 NPAP1 ZNF510 ATF7IP ZNF654 RP11-9J18.1 TPP2 ALG10B CEP192 SP3 AC002400.1
PMS2 CYP46A1 VPS54 NXNL2 RP11-484L7.2 PTPN4 USP45 STK3 HECTD2 PEG3 CCNT1 AC092881.1 ERV3-1 TMEM106B RNF138 SMAD2 AL596220.1 TAF2 WDR3 ZFR TAS2R14 CSMD3 PKHD1 SCAF8 ATR
EFCAB13 TIGD1 POFUT3 KRIT1 RASA1 ZNF286A ZNF224 BRAF ZNF227 AP000866.1 MAP3K1 ZFYVE9 UBR3 CCDC171 INPP5F HEMK2 PTCD3 RP1-130L23.1 MIA3 ATP7A GEN1 ZNF493 XRCC2 MKLN1 ZSCAN23
GPBP1 PTAR1 MRPL42 RC3H2 KANSL2 TASOR2 MARCHF7 PSMD10P1 ZNF780B SMARCAD1 ERCC6 QSER1 S100PBP RAB11FIP1P1 RC3H1 PHIP ZNF43 AKAP11 GMPS KATNAL1 IPO11 TRMT5 B3GAT1 ZC3H11A USP33
VPS8 TP53BP1 KLHL11 ZNF195 RBM26 GADL1 UBR5 TRA2B CYB5R4 BLTP1 POLR1B RICTOR CCDC88A FGF13 FZD3 HACD3 PIGN FCRL5 RLIM SSBP2 CRYZP1 ACSM6 NSD3 QTRT2 IQCF3
